panhypopituitarism
Homo sapiens, Harmonizome dataset DISEASES Curated Gene-Disease Association Evidence Scores

Set type: disease
Association: gene-disease associations by integrating evidence from manual literature curation
Measurement: association by literature curation

Genes (8):
- GLI2 (GLI family zinc finger 2)
- HESX1 (HESX homeobox 1)
- OTX2 (orthodenticle homeobox 2)
- SOX2 (SRY-box transcription factor 2)
- LHX3 (LIM homeobox 3)
- LHX4 (LIM homeobox 4)
- PROP1 (PROP paired-like homeobox 1)
- POU1F1 (POU class 1 homeobox 1)
